# HSD3B1

Organism: Homo sapiens
Source: miEAA, miRTarBase mature

microRNAs (9):
hsa-miR-26b-5p hsa-miR-3658 hsa-miR-4729 hsa-miR-492 hsa-miR-500a-5p hsa-miR-501-5p hsa-miR-5696 hsa-miR-651-3p hsa-miR-6758-3p
